NONHSAG000093
Homo sapiens, miEAA, NPInter precursor

microRNAs (2):
- hsa-mir-24-1
- hsa-mir-421
